Transcription factor: Gfi1 (growth factor independent 1 transcription repressor)
Species: Mus musculus
Database: TFLink, small-scale evidence

Targets (10):
- Bak1 (BCL2-antagonist/killer 1): chromatin immunoprecipitation assay, inferred by curator [GTRD, TRRUST]; PMID 8962093, 29087512, 27924024
- Bax (BCL2-associated X protein): chromatin immunoprecipitation assay, inferred by curator [GTRD, TRRUST]; PMID 8962093, 29087512, 27924024
- Cdkn1a (cyclin dependent kinase inhibitor 1A): chromatin immunoprecipitation assay, inferred by curator [GTRD, TRRUST]; PMID 24586582, 29087512, 27924024
- Cdkn2b (cyclin dependent kinase inhibitor 2B): chromatin immunoprecipitation assay, inferred by curator [GTRD, TRRUST]; PMID 24586582, 29087512, 27924024
- Elane (elastase, neutrophil expressed): chromatin immunoprecipitation assay, inferred by curator [GTRD, TRRUST]; PMID 18328744, 29087512, 27924024
- Gfi1b (growth factor independent 1B): chromatin immunoprecipitation assay, inferred by curator [GTRD, TRRUST]; PMID 15718298, 29087512, 27924024
- Id2 (inhibitor of DNA binding 2): chromatin immunoprecipitation assay, inferred by curator [GTRD, TRRUST]; PMID 20453161, 29087512, 27924024
- Il7r (interleukin 7 receptor): chromatin immunoprecipitation assay, inferred by curator [GTRD, TRRUST]; PMID 29087512, 27924024, 22865857
- Spi1 (Spi-1 proto-oncogene): chromatin immunoprecipitation assay, inferred by curator [GTRD, TRRUST]; PMID 19818654, 29087512, 27924024
- Zbtb16 (zinc finger and BTB domain containing 16): chromatin immunoprecipitation assay, inferred by curator [GTRD, TRRUST]; PMID 29087512, 27924024, 19723763; inferred by curator [TRRUST]; PMID 29087512, 19723763
